Regulator (lncRNA or gene): lncRNA1403
Species: Homo sapiens
Database: LncTarD

Positively regulated targets (4):
- IL1B (interleukin 1 beta): Traumatic brain injury, cell proliferation(+); PMID 30569101
- TGFB1 (transforming growth factor beta 1): Traumatic brain injury, cell proliferation(+); PMID 30569101
- THBD (thrombomodulin): Traumatic brain injury, cell proliferation(+); PMID 30569101
- TNF (tumor necrosis factor): Traumatic brain injury, cell proliferation(+); PMID 30569101
